Organism: Caenorhabditis elegans
Source: WormEnrichr library Phenotypes WormBase 2018
Set type: genes associated with a phenotype

Genes (48):
- ama-1 (DNA-directed RNA polymerase II subunit RPB1)
- apg-1 (AP-1 complex subunit gamma)
- apl-1 (Amyloid-beta-like protein)
- aps-1 (AP complex subunit sigma)
- bltp-3B (Chorein N-terminal domain-containing protein)
- C42D8.13 (ncRNA)
- ceh-32 (Homeobox protein ceh-32)
- ceh-34 (Homeobox protein ceh-34)
- cgt-1 (Ceramide glucosyltransferase 1)
- cgt-3 (Ceramide glucosyltransferase 3)
- dyn-1 (Dynamin)
- egg-6 (Leucine-rich repeat-containing protein egg-6)
- ehn-2
- elac-2 (Zinc phosphodiesterase ELAC protein 2 homolog;ribonuclease Z)
- emb-9 (Collagen alpha-1(IV) chain)
- htz-1 (Histone H2A.V)
- hut-1 (UAA transporter)
- iglr-2 (Immunoglobulin domain and leucine-rich repeat-containing protein 2)
- lag-1 (Suppressor of hairless protein homolog)
- lag-2 (Protein lag-2)
- let-4 (Leucine-rich repeat-containing protein let-4)
- let-60 (Ras protein let-60)
- let-79
- let-80
- let-81
- let-82
- let-83
- let-85
- let-86
- let-87
- let-88
- let-89
- let-90
- lgg-1 (Protein lgg-1)
- lgg-2 (Protein lgg;Protein lgg-2)
- lin-12 (lin-12/Notch intracellular domain)
- lin-3 (EGF-like domain-containing protein;Protein lin-3)
- lin-49 (Protein lin-49)
- mys-1 (Histone acetyltransferase Tip60 homolog)
- nob-1 (Homeobox protein nob-1)
- paqr-2 (Adiponectin receptor protein)
- pop-1 (Protein pop-1)
- pxl-1 (Paxillin homolog 1)
- ssl-1 (Helicase ssl-1)
- unc-37 (Transcription factor unc-37)
- W05E10.8 (ncRNA)
- Y48G8AL.15 (nucleoside-diphosphate kinase)
- Y65B4BL.6 ((Na+)-NQR maturation NqrM)

Gene list: L1 lethal WBPhenotype:0000117
